Organism: Homo sapiens
Source: LncTarD

Positively regulated targets (2):
- SMAD5 (SMAD family member 5): Osteogenic differentiation, ceRNA(miR-25-3p), cell differentiation(+);Dlx5/OSX signaling pathway(+); PMID 32346990
- WNT10B (Wnt family member 10B): Osteogenic differentiation, ceRNA(miR-33b-5p), cell differentiation(+);Dlx5/OSX signaling pathway(+); PMID 32346990

Regulator (lncRNA or gene): LINC02349 (long independently transcribed non-coding RNA 2349)
